Organism: Homo sapiens
Source: Harmonizome dataset PFOCR Pathway Figure Associations 2023
Set type: pathway

Genes (15):
- GAB1 (GRB2 associated binding protein 1)
- MTOR (mechanistic target of rapamycin kinase)
- CASP9 (caspase 9)
- EGFR (epidermal growth factor receptor)
- CRK (CRK proto-oncogene, adaptor protein)
- GRB2 (growth factor receptor bound protein 2)
- JUN (Jun proto-oncogene, AP-1 transcription factor subunit)
- BAD (BCL2 associated agonist of cell death)
- MYC (MYC proto-oncogene, bHLH transcription factor)
- STAT3 (signal transducer and activator of transcription 3)
- SRC (SRC proto-oncogene, non-receptor tyrosine kinase)
- PDGFRB (platelet derived growth factor receptor beta)
- PXN (paxillin)
- EPS8 (EGFR pathway substrate 8, signaling adaptor)
- GJA1 (gap junction protein alpha 1)

Gene list: PMC2777383__F1
Predictive Phosphorylation Signature of Lung Cancer (Pathway Figure Optical Character Recognition, )
Study: PMC2777383
Link: https://pfocr.wikipathways.org/figures/PMC2777383__F1.html
